Gene list: peptidyl-arginine methylation
Species: Homo sapiens
Database: Harmonizome dataset GO Biological Process Annotations 2015
Description: The addition of a methyl group to an arginine residue in a protein. (Gene Ontology, GO_0018216)
Link: http://amigo.geneontology.org/amigo/term/GO:0018216
Set type: biological process

Genes (11):
- CARM1 (coactivator associated arginine methyltransferase 1)
- COPRS (coordinator of PRMT5 and differentiation stimulator)
- FBXO11 (F-box protein 11)
- PRDM14 (PR/SET domain 14)
- PRMT1 (protein arginine methyltransferase 1)
- PRMT2 (protein arginine methyltransferase 2)
- PRMT3 (protein arginine methyltransferase 3)
- PRMT5 (protein arginine methyltransferase 5)
- PRMT6 (protein arginine methyltransferase 6)
- PRMT7 (protein arginine methyltransferase 7)
- PRMT8 (protein arginine methyltransferase 8)
